hsa-miR-106a
Homo sapiens, Harmonizome dataset TargetScan Predicted Conserved microRNA Targets

Link: http://www.targetscan.org/cgi-bin/targetscan/vert_70/targetscan.cgi?mirg=hsa-miR-106a
Set type: microRNA
Association: target gene-microRNA associations predicted using conserved miRNA seed sequences
Measurement: association by computational motif search

Genes (1211):
TRAPPC14 BTG3 PTHLH EPHA4 FBXO48 DORIP1 FJX1 DDHD1 PKD2 ZNFX1 FZD3 SEMA7A PTPN4 PGM2L1 UEVLD MASTL SSH2 CENPQ ZFYVE26 ATG16L1 KIF23 SGTB CRY2 HAUS8 DENND5B
TAOK3 CCL1 STRIP2 ANKRD29 EMSY ZFYVE9 FGD4 GPR6 ISM2 E2F5 ZBTB18 PRRG1 RAB11FIP5 RSRP1 TRIP11 UNC80 LAMA3 HSPA8 ANO6 DUSP2 SEMA4B PTPDC1 JPT1 NKIRAS1 RASL11B
ARL1 MKNK2 RNF128 ZNF148 TNFRSF21 PFKP SLAIN2 HBP1 FBXL5 ABHD5 CHRM2 PPP1R3B EZH1 DERL2 PBX3 VSX1 CD69 CEP97 TGFBR2 NAGK LYST TP73 ENPP5 FRMD6 IRF9
CAPRIN2 DDIAS HSPA6 RGMB PLEKHA3 NIN NPLOC4 TRIM3 COX7A2L ADGRD1 TNKS2 PDCD1LG2 ITGB8 OSM URI1 FYCO1 ATL3 ANKRD9 MFN2 FAM117B BAMBI NABP1 ST8SIA2 MINK1 ETV1
ATP1A2 COQ2 ARHGEF10 HECTD2 DOCK4 KMT2A MARCHF4 TRIM36 SLC46A3 PPP3R1 MIMS1 TAOK2 AHNAK ZNF597 CDC37L1 SACS GUCY1A1 XRN1 RASD1 RGMA FAM13C RSRC2 SLC22A23 FAM219B ZFPM2
POLR3G REST VANGL1 ARHGAP26 MED12L EGLN3 CALD1 APCDD1 RHOC MAP3K2 BTBD10 RPS6KA5 TRPV6 CROT SLC16A6 MARCHF8 PTGR3 SH2D5 LIMA1 TCF7L1 SIK1 CCNG2 OXR1 PRR15 C2CD2
TRIP10 L3MBTL3 NUP35 ST6GALNAC3 HOXB13 PPP1R21 ZNF652 EFCAB14 CEP120 CTSA ANKRD52 AP2B1 NRIP3 DRD1 TMEM64 JAK1 TRAPPC10 EREG KPNA2 RUFY2 USP31 PURB MYCN GNB5 SLC25A27
PLS1 VASH2 MAP3K5 LHX6 SSH1 FNDC3A ZFAND4 RASSF2 CMTR2 STC1 CRIPT BRMS1L SNX8 LRCH1 DSG4 GPR137C NIBAN1 BNIP2 FGD5 STK17B CD274 HLF WDR37 MBD2 ARHGAP1
ARID4B ZNF25 EXPH5 SAMD12 FBXO21 TRIM37 SLC2A4 USP3 MCL1 OSR1 SOS1 PEX5L ATAD2 HEG1 ZNF2 GAB1 PKD1 PTPN3 HMBOX1 CDC23 MOSMO MAP3K9 VLDLR ZBTB33 KMT2B
OSBPL5 WFS1 ATXN7L1 ZBTB9 BAHD1 SMOC2 SMOC1 ITFG1 ARID4A SRGAP1 F3 ST6GALNAC6 UBE2J1 GNS NTN4 ANKRD50 SRSF12 P2RX4 FIBIN SLC29A2 DYNC1LI2 PDGFRA RAPGEF4 GABPB1 SYTL4
ZFYVE16 KAT2B ABCA1 KIAA1191 U2SURP NR2C1 SLC16A9 TTC39C QKI DEDD USP28 TIMM17A UNK MSMO1 CNOT7 GNPDA2 STYX ZBTB21 PAPOLB ZC3H7B IGSF10 RRM2 EGR2 TGFB1I1 DAB2
TMEM131L MKRN1 ULK1 TXNIP F2R PTGDR ZXDA SLITRK2 BNIP3L DNAJB6 NRSN1 NR4A2 ITPRIPL2 B3GALT2 ZNF236 UCP3 LRRC55 TMEM100 ZNF800 TSG101 PPARA SERP1 USP24 CFL2 FOXL2
GOSR1 TANC1 RRAGD TRIM66 PAK5 ANKIB1 CXCL14 C2orf69 ARHGAP12 PAPOLA C9orf40 OTUD1 CC2D1A HPS5 CPEB3 LRRC20 AEN TAGAP NRP2 CDCA7 PBK SALL1 MAT2B FRZB TWF1
AMER2 SLITRK3 ZNF532 SAR1B EGLN1 TOPORS SUCO RETREG2 DPYSL2 ERC1 MMP24 SINHCAF KLHL28 ELK3 CXCL8 MIDN CDC40 CASP2 ASF1A MAPRE3 SLC33A1 KLF11 MEX3D PRR16 SOCS6
BMPR2 PAFAH2 RBL1 GMCL1 DLGAP1 SSX2IP NCOA3 CAMTA1 ADAM9 DNAJC16 TBC1D17 LAPTM4A SYNE1 ZNF367 KPNA3 PIP4K2A UBC TMX3 NCKAP5 CAMK2N2 FAT4 NCEH1 CORO2B HAS2 RAP2C
ZDHHC1 ZDHHC8 PPP1R15B CAPN15 MORF4L1 TLCD3A SORL1 SASH1 AFG1L GRAMD1A UBE2Q2 EPHA5 ARHGAP42 FCHO2 SMAD7 LDLR NPAS3 NPAS2 LAMP5 KLHL22 IQSEC2 TET1 ORMDL3 MAP3K8 CCDC71L
STK38 CANT1 UBE2W CNN1 JRKL POPDC1 ARHGEF3 SOX4 HECA GOLGA1 ATG2B GIGYF1 RBMS2 DIP2A CEP128 TBC1D10C TBC1D15 CNOT12 STK11 EFCAB5 NPAT TMCC1 PHC3 ZHX2 HS3ST5
CYBB ZNF217 NEURL1B TAFA1 KLHL20 IQSEC1 FGF5 TSHZ3 MYO1D PGBD5 RNF6 TUSC2 POLQ PDE3B KCNJ8 IRAK4 KIAA1671 NANOS1 PLAGL2 TMEM25 ARAP2 HABP4 PKNOX1 ZNF280B BICD2
ZFP3 SLC41A1 UXS1 TPRG1L SLC17A7 TRIM8 ENTPD4 SAMTOR FBXO39 KIAA0513 ACBD5 SLC40A1 RORC MMP2 KIF26B NEDD4L ARHGEF28 INTS6 FNDC3B PIKFYVE MFAP3L EIF4G2 HIF1A TIAM1 ZDHHC9
RAB10 TMEM245 RELL1 ERI1 METAP1 FRMD4B PLEKHA8 TMEM168 GABBR1 CSNK1G1 RSBN1 ANKRD13C DDX5 REEP3 GIT2 LPGAT1 MTURN RAPGEFL1 ZSCAN20 PLSCR4 ORAI1 SQSTM1 SNX9 RACGAP1 ZNF512B
BCL11B NBL1 SRCIN1 THRA SCD5 MICOS10-NBL1 MAP3K12 BCL6B WDFY3 GALNT10 MYNN NR4A3 CHD5 TMEM123 CIT NOL4 DCUN1D3 FOXQ1 DMTF1 ST3GAL1 KIF5A NDEL1 TMUB2 LDLRAD3 ZC3H12C
SLC45A4 TMBIM6 RAB22A PSD RPA2 EIF5A2 TIMP2 AKTIP CENPO UBASH3A CEP57 AGFG2 QTMAN PKN2 RPS6KA6 ARHGEF18 NR2C2 CRCT1 SIKE1 LMO3 CASP7 RAB12 DCBLD2 NBEA ISM1
COL4A1 MECP2 KLF10 FBXW11 SRPK2 CSGALNACT1 USP6 FAM13A STAT3 PFN2 PPP6C INO80 TMEM50B FOXJ2 ERICH3 RND3 IPO7 MAP3K1 TP53INP1 STK33 DPYSL5 TMEM127 MCC SLC39A6 TNFSF11
GBF1 MAPRE1 ERBB3 NHLRC3 YTHDF3 TBC1D9 DUSP8 NHSL3 DENND10 RBM20 MAPK1 FBXO31 PITPNA PIP4K2C LIMK1 CHAF1A FOXJ3 ARHGEF11 ATG14 ARHGEF7 PLEKHG1 SNX21 RUNDC1 FURIN SOCS7
BHLHE41 UBXN2A BTBD7 UNKL PAM SLC4A4 FASTK KLF3 NEK9 RASGEF1A RASL12 SOBP SNX16 TMEM167A FGF4 CHD9 RPS6KA1 ELK4 NCOR1 ZBTB44 CCSER2 DPF3 ELAVL2 TXLNA TLE4
PGP PHTF2 RBL2 LHX8 SCN1A RAB5B UBE3C NEUROG1 LYSMD3 PAFAH1B2 USP32 LRIG1 PPP6R2 TET3 FAM199X CYBRD1 SUMF1 IKZF4 HYCC2 GCC2 CRK RPS6KA2 TNFAIP1 KMT2C LASP1
ZBTB6 TRPS1 MICAL3 KRT81 YPEL4 EPB41L5 HMGB3 PXYLP1 PTPN21 MAPK9 POU6F1 APP ZNF362 WDFY2 RAPH1 CRIM1 FOXA1 SCN2A TNRC6B ZBTB4 TGOLN2 MYT1L LRP1B RABEP1 BBX
MCM3 TSPAN9 PPP2R2A VPS13C ZBTB7A RAPGEF5 FXR1 EPHA7 DCAF8 CEP170 ARL4C RBM15B RNF38 CDKN1A GLIS3 USP53 ABCG4 COL4A3 NTRK3 CLIP4 S1PR1 TBX3 FRMD4A PRR14L ANKFY1
RIMKLA LRP8 SYAP1 RIMS2 SMAD5 OCRL USP37 FAM117A UPF3A TACC1 LDLRAP1 SPOPL SEPTIN2 WEE1 E2F1 PTPRD TBL1X FOXF1 DYNLT5 MAP7 EEA1 KCNMA1 SMAD6 ATXN1L ADRA1B
GPD2 WAC RHO HP1BP3 CUL3 B4GALT6 ZNF70 ITGA4 SLC11A1 ICMT RNF2 AJUBA ZBTB14 PANK3 CDH24 ZFP91 DNAJB9 BICRAL PPP6R3 RETREG3 GID4 ANKRD12 FAM3C EHD3 PLCB1
AHRR RAPGEF2 FAT2 KIF3B FBXL3 SS18L1 EPHB4 NEUROG2 TRIM44 SFMBT1 RGL1 SFXN5 MED17 RNF13 NKX3-2 TOLLIP RB1CC1 CCNT2 MRTFB IL25 KLHL15 CHIC1 PKIA SHOC2 BECN1
HOOK3 UBQLN4 DAPK2 JCAD SLC24A2 RBSN SLC49A4 PFKFB3 FNBP1L ZSCAN25 SLC39A9 SEMA5A FAM131B GGCX TVP23B JAZF1 MPDZ SRGAP3 SCAMP5 DPP3 EIF4H PLA2G6 CYP26B1 ARL4A MAP3K11
TBC1D8B GPR137B YOD1 CX3CL1 ZNF202 PTEN CAPRIN1 MARS1 ACSL4 KLHL12 PHF1 SMURF1 WASF3 SIRT7 WIPF2 SCAMP2 BNC2 CNNM3 FAIM2 SIPA1L3 RORA TNRC6C FGD1 IRF1 PTP4A2
CCND2 TRIOBP ATG7 XRRA1 UBASH3B GABBR2 PHLPP2 ZNF704 MYF5 TBC1D20 PLEKHO2 NAA30 ELOA OTUD3 CSRNP3 CCDC25 ZFTA CERS6 ACTR1A ZNF385A FMNL3 ATG2A HCN4 MTMR2 MAP3K14
ILDR1 CLUH APBB2 CMPK1 NHS TSC22D2 SPART SPTY2D1 AGO1 CELSR2 CDC25A ACAP2 ALDH1A3 TP53INP2 BMP2 YES1 JOSD1 RAB11FIP4 FBXO41 DNAJC27 OGA RYBP PCBP2 FBXO28 EEIG1
PTBP1 AMPD3 TET2 MAP3K3 VEGFA PLEKHM1 PTGFRN RUNX3 SLC36A1 ITCH FZD7 STX6 MBD5 PANX2 FBXO10 UBFD1 SULF1 CACUL1 DENND6A ZNF697 TVP23C MTMR3 CRAMP1 KDM2A CAMTA2
NBEAL1 ACVR1B NHLH1 DMRTA2 MAPK4 AKAP11 SLC7A2 GMNC LITAF RAD23B ADAR SH3BP5 PREX1 VCL ZBTB41 C3orf38 ALX4 BCL2L11 TAPT1 TENM1 PRDM12 PARD6B MARCHF6 CLOCK TADA2B
RB1 PAFAH1B1 GXYLT1 MBTPS1 AP3D1 CABLES1 DENND11 CITED4 MSL1 TAL1 MIER2 CREBRF SYNM SLC6A9 FAM168A MGLL EFNB1 LRP4 RARB MYLIP PSEN1 EFNB2 ZBTB43 DNM2 NKX2-2
SPRED1 CMTM4 SYNRG M6PR SESN2 CIC RLIM PCDHAC2 PCDHAC1 PCDHA10 PCDHA11 PCDHA12 PCDHA13 FAF2 PDLIM5 COL19A1 ZRANB1 PCDHA2 PCDHA3 PCDHA1 PCDHA6 PCDHA7 PCDHA4 PCDHA5 PCDHA8
PCDHA9 VASP FLT1 SKI PHAF1 DEF8 CREB1 PLAG1 PCMTD1 UBE2QL1 HS2ST1 IPMK CNGB3 NUFIP2 SMAD4 ZFY CRTC3 PPP2CA CCND1 YPEL2 PHF6 HAPSTR1 SOWAHC FGF12 SP8
TNS1 AKT3 RBMS1 ADIPOR2 MAST3 TPPP CNOT6L SH3PXD2A SHANK2 SIRPA FSTL4 ITPKB UBR5 MTSS2 ADAMTS5 STXBP5 GAREM1 ZMYM2 ANKRD33B TNRC6A IRF2BP2 A1CF KCNK10 PLXNA1 NIBAN2
SYT7 OSTM1 RUBCN SV2B FZD4 TCF4 ANKH PRDM2 ATOH8 USP54 TNFAIP3 ARSJ IL17RD PTPRO DLC1 POU2F1 TRABD2B SLC24A4 HMGA2 PRDM10 CCNJ FEM1C BCR AFF1 SNTB2
SLC9A2 NAPEPLD MID1 KDM6B SLC30A3 IP6K1 PEAK1 LYPD6 RPS6KA4 CYLD KLF12 NAV2 PCYT1B UTP25 PIK3R1 MYCL MARCHF1 PHIP YPEL1 SAMD8 NFAT5 RPS6KA3 UHMK1 GRHL2 PLCXD3
AAK1 PDK3 FOXK2 GLDN GATAD2B ADAMTSL2 WNK1 TAOK1 PRRG4 PPM1A DOK6 USP46 ENTREP2 CYB561D1 PPARGC1B PTPRJ DNAL1 ABL2 ERO1B TTC9 PPP2R3A ZNF618 EPB41 TENT5C DYRK1A
SEMA4G DIP2C APPL1 CREB5 LCOR MTF1 MYO5B ZBTB8A SCML2 RCOR1 MBNL3 E2F2 CADM2 GPC6 PRKACB RASSF3 RNF4 ATP2B2 LIF MARK4 NEUROD2 ZBTB47 DSTYK RUNX1 NFIB
VAV2 WNK3 KCNJ10 ST8SIA3 WWC2 C6orf120 IL6ST GDA CTDSPL2 DLGAP2 NACC2 MAPK1IP1L FHIP2A CDK6 SNRK ZNF862 EGR3 AEBP2 BCL2L2 AK4 ZIC1 SLC1A2 NSD2 ASH1L SCRT2
SLC4A7 FRS2 ABHD2 PTGER3 SLC30A7 REPS2 PPARD MLLT6 ITPR2 MXD1 SLC25A36 AFF2 RAB8B SETD7 TTPAL LUZP1 TSHZ2 USP13 AFF4 SLC5A3 ATXN1 RAPGEF1 USF3 XIAP AKAP13
RAB11FIP1 PDPR PRRX1 PGAP1 SPRY4 E2F3 MKLN1 SLC48A1 MAP3K13 IGF2BP1 SERTAD2 AFG2A MIER3 MCF2L TANC2 GDF11 C3orf70 ARHGAP35 CELF2 FAT3 TMTC1 TMEM135 VAPA ATP11A THRB
HDAC4 WDR82 KIAA0232 CCDC50 KPNA4 PURA SYNCRIP XYLT1 ZMAT3 INO80D SENP5
